Organism: Caenorhabditis elegans
Source: Gene Ontology annotations
Aspect: biological process
Evidence codes: IEA electronic annotation

Genes annotated directly: involved in, IEA (4):
- W04G3.5 (Ribose-phosphate pyrophosphokinase N-terminal domain-containing protein)
- nmat-2 (Nicotinamide/nicotinic acid mononucleotide adenylyltransferase 2)
- nmat-1 (Nicotinamide-nucleotide adenylyltransferase)
- prps-1 (ribose-phosphate diphosphokinase)

Further genes annotated to more specific terms (106):
acy-1 acy-2 acy-3 acy-4 adk-1 adsl-1 adss-1 ampd-1 aprt-1 asb-1 asb-2 asg-1 asg-2 atic-1 atp-1 atp-2 atp-3 atp-4 atp-5 atp-6 B0001.4 C29F7.3 cox-5B ctps-1 cyc-1
daf-11 dhod-1 dtmk-1 exc-12 F13E6.2 F17C8.9 F19B6.1 F38B2.4 F38B6.4 F40F8.1 F58F12.1 flad-1 gars-1 gcy-1 gcy-11 gcy-12 gcy-13 gcy-14 gcy-15 gcy-17 gcy-18 gcy-19 gcy-20 gcy-21 gcy-22
gcy-23 gcy-25 gcy-27 gcy-28 gcy-29 gcy-3 gcy-31 gcy-32 gcy-33 gcy-34 gcy-35 gcy-36 gcy-37 gcy-4 gcy-5 gcy-6 gcy-7 gcy-8 gcy-9 gmps-1 guk-1 haao-1 hpo-18 hprt-1 kmo-1
kynu-1 let-754 nadk-2 ndk-1 ndx-4 nprt-1 odr-1 paic-1 pfas-1 pnp-1 ppat-1 pps-1 pyr-1 qns-1 R04F11.2 R05D3.6 R12E2.11 R53.4 rfk-1 T22D1.3 T26E3.7 thk-1 tyms-1 umps-1 unc-32
upp-1 vha-10 Y69A2AR.18 Y82E9BR.3 ZC262.5 ZK643.2

GO term: nucleotide biosynthetic process
The chemical reactions and pathways resulting in the formation of nucleotides, any nucleoside that is esterified with (ortho)phosphate or an oligophosphate at any hydroxyl group on the glycose moiety; may be mono-, di- or triphosphate; this definition includes cyclic-nucleotides (nucleoside cyclic phosphates).
Identifier: GO:0009165
Synonyms: nucleotide anabolism; nucleotide biosynthesis; nucleotide formation; nucleotide synthesis
Parent terms: is a nucleotide metabolic process; is a nucleoside phosphate biosynthetic process
Child terms with annotated genes: purine nucleotide biosynthetic process (93); pyrimidine nucleotide biosynthetic process (16); cyclic nucleotide biosynthetic process (38); ribonucleotide biosynthetic process (92); 2'-deoxyribonucleotide biosynthetic process (4); diadenosine polyphosphate biosynthetic process (1); pyridine nucleotide biosynthetic process (10); nucleotide salvage (13); flavin adenine dinucleotide biosynthetic process (1)
